# H3K4me3 epithelial cell of esophagus hg19

Organism: Homo sapiens
Source: Enrichr library ENCODE Histone Modifications 2015
Set type: genes marked by a histone modification in a cell type, from ChIP-seq
Resource: http://genome.ucsc.edu/ENCODE/downloads.html

Genes (2093):
A1BG AADAT AAK1 AARD ABCB8 ABCD1 ABCE1 ABCG2 ABCG4 ABHD14A ABHD14A-ACY1 ABHD17B ABHD2 ABHD6 ABTB1 ACAD11 ACADL ACIN1 ACOT1 ACOX1 ACOXL ACSS3 ACTL10 ACTR3C ACTRT3
ACVR2A ACVR2B ADAM28 ADAMTS12 ADAMTS15 ADAMTS7 ADAP2 ADAT3 ADD1 ADGRA3 ADGRF2P ADGRL1 ADGRV1 ADIPOR1 ADORA2B ADSL AFAP1L2 AFG3L1P AGO2 AGPAT1 AHCYL2 AIFM2 AIMP2 AKAP13 AKAP8
AKR1B1 ALDH16A1 ALDH3A1 ALDH4A1 ALDH5A1 ALDOC ALG2 ALKBH5 ALKBH7 AMACR AMOT ANG ANKEF1 ANKHD1 ANKHD1-EIF4EBP3 ANKRD24 ANKRD27 ANKRD34A ANKRD44 ANPEP ANXA6 AOX1 AP1G1 AP4S1 AP5B1
AP5S1 APBB1 APBB3 APH1A APIP APOBEC3C APOLD1 APOM APP AR ARFGEF1 ARHGAP10 ARHGAP11B ARHGAP12 ARHGAP31 ARHGAP32 ARHGAP40 ARHGAP6 ARHGEF11 ARHGEF17 ARHGEF26-AS1 ARID1A ARID2 ARK2N ARL6IP4
ARMC5 ARMH1 ARPC4-TTLL3 ARRDC2 ARSD ART5 AS3MT ASXL1 ASXL3 ATG7 ATOSA ATP10D ATP12A ATP6AP2 ATP9B ATPAF2 ATRN ATXN10 ATXN7 AUTS2 AVL9 AXDND1 AXL B3GNT7 B3GNT9
B4GALNT4 B9D1 B9D2 BACE2 BAG2 BAHD1 BAIAP2 BAZ1A BAZ1B BBS12 BBS5 BCAP29 BCL2L1 BCL2L12 BCL3 BCL9L BCR BICD1 BID BIRC3 BLOC1S4 BMI1 BMP1 BMP2 BMP3
BMP8B BMPR2 BMS1 BOC BOD1L1 BOK BPHL BPNT2 BPTF BRF1 BRME1 BRPF3 BRWD1 BRWD3 BSG BST1 BTBD9 BTD BTN2A2 BYSL C11orf91 C12orf42 C12orf75 C14orf39 C17orf100
C17orf107 C19orf12 C1orf159 C1orf220 C1orf35 C1R C1RL-AS1 C2CD2L C2CD5 C5orf24 C6orf132 C6orf62 CA11 CA12 CA13 CA5B CABCOCO1 CACFD1 CACNA1C CACNA2D1 CACYBP CAHM CAMK2D CAMK4 CAMSAP1
CAMTA2 CAPN1 CASC15 CASKIN1 CASP6 CASP9 CASZ1 CATSPERQ CAVIN3 CBLL1 CBS CBX3 CBX3P2 CBX6 CCDC102B CCDC117 CCDC126 CCDC13 CCDC138 CCDC142 CCDC144BP CCDC169 CCDC169-SOHLH2 CCDC171 CCDC181
CCDC186 CCDC22 CCDC28A CCDC28B CCDC59 CCDC61 CCDC71 CCDC77 CCDC90B CCN3 CCNI2 CCPG1 CCSAP CCT2 CCZ1B CD164 CD24 CD40 CDC123 CDC14A CDC20B CDC25A CDCA2 CDH10 CDH2
CDH9 CDIPT CDK11A CDK11B CDK13 CDK2AP1 CDK2AP2 CDK5R1 CDON CDYL2 CEMIP CENPBD1P CENPM CENPO CENPS CENPS-CORT CENPT CEP162 CEP170 CEP250 CEP41 CEP44 CEP57L1 CEP63 CEP68
CEP95 CEPT1 CERCAM CERS2 CERS5 CFAP144 CFAP161 CFAP299 CFAP300 CFAP47 CFAP69 CFAP77 CGGBP1 CGREF1 CHAC1 CHCHD10 CHD3 CHMP4A CHMP6 CHN1 CHORDC1 CHPF CHRM1 CHRNA5 CHST6
CHSY1 CIDECP1 CIMIP6 CITED4 CKAP5 CKMT2 CLCC1 CLCF1 CLDN23 CLDN7 CLEC2B CLHC1 CLMP CLN3 CLN5 CLPB CLPTM1 CLPX CLSPN CLTCL1 CLUHP3 CLVS2 CMPK2 CMTM7 CMTR1
CNN2 CNNM2 CNOT2 CNOT6L CNPY3 CNTFR CNTN5 COL14A1 COL21A1 COL25A1 COL4A3 COL4A4 COL6A4P1 COL8A1 COLGALT2 COMMD4 COPA COPG2 COPS8 COQ6 CORO1A CORO1B CORO7 CORO7-PAM16 COX15
CPE CPEB2 CPOX CPSF3 CR1L CRAMP1 CREB3L1 CREBRF CRIP3 CRLS1 CRY1 CRY2 CRYZ CSAD CSNK2A1 CT62 CTBP1-DT CTBP2 CTDNEP1 CTDSP1 CTDSP2 CTDSPL2 CTNNA1 CTNNAL1 CTNND2
CTNS CTPS1 CTPS2 CTSF CTSO CUL3 CUL4A CXCL1 CXCL14 CXXC1 CXXC4 CYB5D1 CYB5D2 CYB5R2 CYP46A1 CYP7B1 DAP3 DAPK1 DARS2 DAW1 DBF4 DBIL5P DCAF1 DCHS2 DCLK2
DCLRE1A DCPS DDX1 DDX39B DECR1 DELE1 DENND10P1 DENND1B DENND2B DEPDC7 DERA DERL1 DGKD DGKH DHRS4L1 DHRS4L2 DIP2C DIPK2A DIS3 DIS3L DISC1 DISP3 DIXDC1 DKK1 DKK2
DLG1 DLG4 DLGAP1-AS1 DLX6 DNAAF11 DNAAF19 DNAAF2 DNAH10 DNAH11 DNAH14 DNAH8 DNAI1 DNAJB12 DNAJC16 DNAJC28 DNAJC6 DNAJC7 DNAL1 DNASE1L1 DNMT3B DNPH1 DOCK1 DOCK10 DOCK3 DOCK7
DOCK8 DORIP1 DPCD DPY19L2P2 DPY19L2P4 DPY19L3 DR1 DRAM1 DRC1 DRC2 DRC8 DSCAM DSTN DTWD2 DUSP19 DUSP28 DYDC1 DYDC2 DYNC1I1 DYNC2I1 DYNC2I2 DYNLT5 E2F2 E2F6 ECHDC1
ECI1 ECRG4 EDF1 EED EEF1DP3 EFCAB10 EFEMP1 EFNB2 EFS EGFEM1P EID2 EID3 EIF1AX EIF2B5 EIF3F EIF4E1B EIF4G3 EIF5A EIF6 ELAPOR1 ELAVL2 ELL3 ELMOD1 ELMOD2 ELOVL5
ELOVL6 ELP1 ELP6 EML3 EML5 ENDOG ENKD1 ENKUR ENOSF1 ENOX1 ENPEP ENTPD6 ENY2 EOGT EPCAM EPGN EPHB1 EPM2A EPS8 EPS8L1 EPSTI1 ERAP1 ERCC1 EREG ERICH3
ERICH6 ERMAP ERN1 ERVK13-1 ESPL1 ETS2 EWSR1 EXD1 EXOSC6 EXOSC8 FAABTP FAAP24 FABP5P3 FADS1 FADS6 FAHD2B FAM110C FAM111A FAM111B FAM117A FAM117B FAM13C FAM168B FAM169A FAM171A1
FAM174A FAM185A FAM219A FAM219B FAM222A FAM76B FAM86DP FAM86FP FAM91A1 FAN1 FANCG FASTKD2 FASTKD5 FAXC FBN1 FBN2 FBXL15 FBXL16 FBXL19 FBXO11 FBXO16 FBXO25 FBXO30 FBXO39 FBXO45
FBXO48 FBXW11 FBXW9 FCHSD1 FDX1 FDXACB1 FEM1A FERMT2 FES FGF19 FGF8 FHIP1A FIBCD1 FIBIN FIS1 FIZ1 FJX1 FKBP5 FKBP8 FLII FLJ35946 FLJ37035 FLRT2 FLT3LG FMC1
FMNL2 FMO4 FMO5 FOXA1 FOXN2 FOXP1 FOXQ1 FRAS1 FREM2 FRMD4B FRMD5 FSIP1 FST FSTL1 FUT2BP FXN FYN FYTTD1 FZD6 FZD8 GAB1 GABPB1 GAD1 GALM GALNT16
GALNT5 GALNT6 GARIN5A GARS1 GATAD1 GATAD2A GATM GBE1 GCH1 GCLM GCNT2 GDPD5 GEMIN6 GEMIN8P4 GEN1 GFER GFRA2 GGA1 GGH GJA3 GJB4 GK5 GLIDR GLIPR1L1 GLUD2
GLUL GLYCTK GMNC GNG5 GOLM2 GPAT3 GPAT4 GPHN GPN1 GPN3 GPR150 GPR160 GPR161 GPR19 GPR37 GPS1 GRB10 GRB14 GRHL1 GRHL2 GSDMC GSR GSTM4 GSTP1 GTF2A1
GTF2H2C GTF2H2C_2 GTF2I GTF3C4 GTF3C6 GTPBP3 H1-10 H1-10-AS1 H2AC12 H2AC13 H2AC14 H2AC15 H2AC16 H2AC20 H2AC21 H2AC4 H2BC12 H2BC13 H2BC14 H2BC15 H2BC18 H2BC26 H2BC6 H2BC7 H2BP1
H3-3B H3C13 H3C6 H4C1 H4C9 HAP1 HAPLN3 HAR1B HCN3 HDAC2 HDAC4 HDAC7 HDHD3 HEATR6 HECTD3 HECTD4 HECW2 HEMK2 HERC1 HERC3 HERPUD1 HEXA HEXA-AS1 HEXIM1 HEXIM2
HFM1 HHIPL1 HIC1 HIF3A HIGD2A HIP1R HIPK1 HIPK3 HLA-H HLA-L HLCS HMBS HMG20A HMGN4 HMGXB3 HMSD HNRNPA1L2 HNRNPDL HNRNPL HNRNPUL2 HNRNPUL2-BSCL2 HOXA4 HOXC9 HS3ST3B1 HSBP1
HSD17B7 HSD17B7P2 HSD52 HSPA6 HSPA7 HTR7 HTRA2 HTT HTT-AS HYDIN ICE1 ICOSLG ID3 IDE IDI1 IDNK IER5 IFI27L2 IFI44L IFIT2 IFIT5 IFITM2 IFT25 IFT70A IFT70B
IFT80 IGF1R IGFBP3 IGSF3 IK IKZF2 IL17D IL6 IL6R ILDR2 IMMT IMP4 INAFM1 INAVA ING1 ING5 INKA2 INO80D INPP4A INPP5E INPPL1 INSR INSYN2B INTS13 IRAK3
IRF7 IRS1 IRX5 ISY1 ISY1-RAB43 ITGA10 ITGAV ITPR1 ITPR2 IVD JADE1 JADE2 JAM2 JAZF1-AS1 JDP2 JHY JOSD1 JRK JTB KANK3 KAT2B KAT6A KAT6B KATNAL2 KBTBD3
KBTBD8 KCNAB2 KCND2 KCNF1 KCNJ12 KCNJ8 KCNK5 KCNT2 KCTD16 KCTD20 KCTD8 KDM3A KDM4A KDM5B KDM8 KHDRBS1 KHNYN KIAA0319 KIAA0513 KIAA0586 KIAA0753 KIAA1143 KIAA1586 KIF13B KIF15
KIF1B KIF24 KIF9-AS1 KLC4 KLF12 KLF13 KLF2 KLF9 KLHL17 KLHL35 KMT5B KNL1 KPNA3 KPTN KRT14 KRT16 KRT222 KRT6B LACC1 LAD1 LAGE3 LAMC1 LAMC2 LAMTOR5 LANCL2
LAP3 LAPTM4A LAPTM4B LARP1B LAYN LBH LEMD2 LENG8 LENG9 LGALS3BP LGALSL LGR4 LHFPL1 LHX9 LIF LIG3 LIN9 LINC00240 LINC00466 LINC00472 LINC00574 LINC00954 LINC01465 LINC01546 LINC01558
LINC02913 LMCD1 LMNB1 LNP1 LNPEP LOC100128071 LOC100128292 LOC100128338 LOC100128640 LOC100129387 LOC100130451 LOC100130581 LOC100130950 LOC100131193 LOC100132352 LOC100132707 LOC100132774 LOC100133091 LOC100133315 LOC100134368 LOC100134713 LOC100216001 LOC100286793 LOC100286938 LOC100287036
LOC100287177 LOC100288069 LOC100288198 LOC100288432 LOC100288974 LOC100289509 LOC100289561 LOC100302401 LOC100302650 LOC100499177 LOC100505678 LOC100505687 LOC100505715 LOC100505854 LOC100506033 LOC100506305 LOC100506343 LOC100506394 LOC100506451 LOC100506757 LOC100506874 LOC100507127 LOC100507217 LOC100507401 LOC100507462
LOC100507557 LOC100507589 LOC100630918 LOC100630923 LOC100631378 LOC145663 LOC150381 LOC220729 LOC283194 LOC285074 LOC339874 LOC340544 LOC389765 LOC400027 LOC400752 LOC400891 LOC401074 LOC439994 LOC440356 LOC440434 LOC641298 LOC642846 LOC642852 LOC643339 LOC643733
LOC644554 LOC645513 LOC646851 LOC646862 LOC647323 LOC728024 LOC728084 LOC728392 LOC728723 LOC728743 LOC728819 LOC729156 LOC729678 LOC93622 LONP2 LRBA LRFN2 LRGUK LRIG3 LRP11 LRRC32 LRRC37A3 LRRC42 LRRC4C LRRC58
LRRC8C-DT LRRCC1 LRRFIP2 LSR LTA4H LTBP3 LUC7L2 LY6K LYN LYPD5 LYPD6B LYRM2 LYSMD2 M1AP MACROD1 MACROH2A2 MAD2L1BP MADD MAEA MAGI2 MAGI3 MAML1 MAP1S MAP2K7 MAP3K1
MAP3K3 MAP3K4 MAP3K6 MAP4 MAP7 MAPK1 MAPK6 MAPK7 MAPKAPK5-AS1 MARCHF1 MARCHF4 MARCHF8 MARCHF9 MARK2 MAST2 MASTL MAT2A MB21D2 MBD3 MBD6 MBLAC1 MBNL1-AS1 MCFD2 MCIDAS MCM3AP-AS1
MCM6 MCTP1 MDFI MDGA1 MDH1 ME1 MEAF6 MED12L MED19 MED24 MEF2B MEGF8 MEGF9 MEIS1 MEMO1 MESP1 METTL2A METTL8 MEX3A MFSD1 MFSD8 MGC16275 MGC2752 MGST3 MIA3
MICAL1 MICOS13 MIDEAS MIR1204 MIR1292 MIR193A MIR203A MIR203B MIR212 MIR2682 MIR3124 MIR3189 MIR330 MIR3613 MIR3655 MIR3656 MIR3661 MIR3665 MIR3678 MIR3928 MIR423 MIR4492 MIR4505 MIR4520-1 MIR4520-2
MIR4521 MIR4634 MIR4638 MIR4645 MIR4683 MIR4687 MIR4754 MIR638 MIR760 MIR9-2 MIR92B MIRLET7I MIS12 MKRN1 MKRN3 MKS1 MLEC MLST8 MMP14 MMP7 MN1 MNT MOB2 MOB4 MOGS
MPC1 MPHOSPH10 MPHOSPH8 MRC2 MRI1 MROH8 MRPL11 MRPL28 MRPL36 MRPL4 MRPL45 MRPL48 MRPL57 MRPL9 MRPS12 MRPS28 MRTFA MSANTD2 MSH2 MT1L MTARC1 MTARC2 MTBP MTFP1 MTHFD2L
MTHFS MTMR2 MTMR4 MVD MX1 MXI1 MYB MYBL1 MYD88 MYH7B MYL9 MYORG N4BP2L1 NAA16 NAA38 NAF1 NAGLU NAP1L1 NAP1L3 NBEA NBPF1 NCAPD2 NCR3LG1 NCS1 NDN
NDUFA11 NDUFAF5 NECTIN3 NEDD4 NEK8 NELFCD NEMP2 NEURL3 NFAT5 NFE2L2 NFE2L3 NFIA NFKB1 NHLRC2 NIBAN2 NICN1 NICOL1 NID2 NIPA1 NIPAL4 NIPSNAP1 NKTR NMB NME6 NMRAL2P
NOCT NONO NOP53 NOPCHAP1 NOS1AP NOTCH2NLA NOVA1 NPAS3 NPBWR1 NPC1 NPHP1 NPL NPR1 NPRL2 NPY1R NR2C2 NR2F6 NR6A1 NRAS NRG2 NRK NRM NRP1 NRP2 NSUN5
NTN4 NUCB2 NUDCD2 NUDCD3 NUDT15 NUDT16L1 NUDT16L2P NUDT5 NUP153 NUP42 NUP62 OAF OAS3 OBSL1 OCEL1 OCIAD2 OCRL OGFR OIP5-AS1 ONECUT1 OR2L13 ORAI1 ORC4 OTUB2 OTUD1
OTUD3 OTUD7B OTULIN OTX1 OVOL2 OXCT1 OXSR1 P2RX5 P2RX5-TAX1BP3 P3H3 P4HTM PABPC3 PACRG PACSIN2 PAIP1 PALS2 PAM PAN3-AS1 PANK2 PANK4 PAPOLB PAQR5 PARD6B PARP3 PASK
PATJ PATZ1 PAXBP1-AS1 PAXIP1 PBX4 PBXIP1 PC PCBD1 PCDH17 PCDH18 PCDHA4 PCDHB1 PCDHB14 PCDHGA10 PCDHGA3 PCDHGA4 PCDHGA6 PCDHGA7 PCDHGA9 PCDHGB1 PCDHGB2 PCDHGB3 PCDHGB4 PCDHGB5 PCDHGB6
PCDHGB7 PCGF1 PCOLCE2 PCP4L1 PCSK6 PCYOX1 PDCD10 PDE6D PDE7A PDE9A PDGFB PDK4 PDXDC2P PEAK1 PELO PELP1 PER3 PES1 PEX11B PEX13 PF4 PFDN4 PFKFB4 PGAM1 PGM5P2
PHF14 PHPT1 PI4K2A PIANP PIAS4 PID1 PIERCE2 PIEZO1 PIGB PIGO PIGS PIGU PILRB PIP4K2B PIP5K1B PIP5KL1 PITPNC1 PJVK PKIA PKN3 PLAA PLAAT4 PLBD1 PLCB4 PLCXD2
PLCXD3 PLD5 PLEKHA2 PLEKHB2 PLEKHG2 PLEKHM1P1 PLEKHO1 PLOD2 PLPP3 PLPPR4 PLXDC2 PLXNB1 PLXNC1 PMS2P5 PNMA8A PNMT PNPLA4 PNPLA7 POC1A POC1B POC1B-GALNT4 POLA2 POLE POLG POLR1G
POLR2J POLR2M POM121 POM121C PPFIA3 PPIL1 PPIL6 PPM1E PPP1CA PPP1R12A PPP1R13L PPP1R14A PPP1R1B PPP1R35 PPP1R3E PPP1R3G PPP1R9A PPP2CB PPP2R3C PPP2R5A PPP2R5E PPP3CC PPP3R1 PPP4R3A PRDM1
PRDM10-DT PRDM16 PRDX6 PRIM1 PRKACA PRKAR1B PRKCA PRKCE PRKD1 PRKG1 PRMT2IP PRMT6 PRNP PROS1 PROSER2 PROX1 PRPF3 PRPF40B PRR29 PRSS12 PRSS23 PRTFDC1 PSIP1 PSMA4 PSMB2
PSMD13 PSME1 PTBP2 PTCH2 PTCHD3 PTER PTGR3 PTMA PTPN21 PUS10 PXK PXT1 PYGO1 QKI QNG1 RAB13 RAB18 RAB21 RAB23 RAB2B RAB33A RAB3B RAB3C RAB40C RAB43
RABEP2 RABL2A RAET1G RAET1K RAI1 RALGAPA1 RANBP1 RANBP2 RANBP9 RAPGEF3 RARG RARRES1 RASA1 RASA2 RASGEF1B RASSF10 RASSF2 RASSF4 RASSF5 RAVER2 RBBP6 RBKS RBM12B RBM43 RBMS2
RBMS3 RC3H2 RCBTB2 RCOR1 RDH13 RDH14 REL-DT REV1 REV3L RGL1 RGMB RGPD8 RGS22 RGS9BP RHEB RHOB RHOBTB2 RHOC RIBC1 RIMS2 RIN3 RIPPLY2 RIPPLY3 RMND5A RMRP
RNASE4 RNF103-CHMP3 RNF123 RNF125 RNF139 RNF145 RNF146 RNF185 RNF19B RNF216 RNF220 RNF31 RNF38 RNPS1 RNU11 RNU6ATAC RO60 ROM1 RORB RPL13 RPL15 RPL23AP53 RPL23AP7 RPL23AP82 RPL27A
RPL32P3 RPP38 RPRD1A RPRD1B RPRM RPS10 RPS10-NUDT3 RPS19 RPS23 RPS9 RPSA RPSA2 RRAD RRP7BP RSPH3 RSPO3 RTL8A RTP4 RUBCNL RUNDC1 RUNX1T1 RUSC1-AS1 RWDD2B RYBP S100A6
SAMD4A SAMD5 SAPCD2 SART1 SAXO2 SCAMP4 SCCPDH SCG3 SCG5 SCGN SCIN SCYL2 SCYL3 SDC1 SDHAF1 SDHAP3 SDK2 SEC14L5 SEC23B SEC24B SELENOH SEMA3A SEMA3C SEMA3G SEPTIN10
SEPTIN7P2 SEPTIN7P9 SERF2-C15ORF63 SERHL2 SERTAD4-AS1 SETD1B SETMAR SEZ6L2 SFI1 SFPQ SGF29 SGK3 SGMS2 SGPP1 SGPP2 SGSM3 SH2B1 SH3BGRL SH3BGRL2 SH3BGRL3 SH3GL2 SH3GLB1 SH3KBP1 SHISA4 SHOC2
SHROOM2 SHTN1 SIAH1 SIK3 SIMC1 SIRT7 SIX1 SIX4 SIX5 SKOR1 SLC12A2 SLC12A5 SLC16A9 SLC19A3 SLC1A3 SLC22A4 SLC24A3 SLC25A27 SLC25A33 SLC25A38 SLC26A8 SLC2A1 SLC2A13 SLC2A4 SLC34A2
SLC35E2B SLC37A2 SLC38A1 SLC39A8 SLC41A1 SLC4A1AP SLC52A1 SLC5A3 SLC6A6 SLC71A1 SLC71A2 SLC71A3P SLC8A3 SLC9A8 SLF2 SLFN11 SLFN12 SLFN12L SLIRP-OT1 SLITRK1 SLMAP SMAD2 SMAD3 SMAD6 SMC3
SMIM13 SMIM7 SMO SMURF2 SMYD2 SMYD3 SNAI1 SNAI3-AS1 SNAP23 SNORA13 SNORA14B SNORA21 SNORA24 SNORA26 SNORA3A SNORA48 SNORA50C SNORA64 SNORA7A SNORD12 SNORD12C SNORD18A SNORD26 SNORD42B SNORD48
SNORD49B SNORD50A SNORD54 SNORD55 SNORD59A SNORD60 SNORD61 SNORD68 SNORD74 SNORD75 SNORD95 SNRPD3 SNRPN SNTB1 SNTB2 SNX25 SNX3 SNX5 SOWAHA SOWAHB SOWAHD SOX12 SOX5 SP1 SP3
SPATA24 SPATA32 SPATA33 SPATS2 SPCS1 SPDYA SPEN-AS1 SPHK1 SPMAP1 SPMIP4 SPRED1 SPSB3 SPTSSA SRCAP SRD5A3 SRGAP1 SRP54 SRPX SRSF8 SS18L1 SS18L2 ST6GAL1 ST6GALNAC3 ST7 ST7-AS1
ST7L ST8SIA4 STAG3L4 STAMBPL1 STC2 STK25 STK35 STON1-GTF2A1L STPG2 STT3B STX10 STX3 STX7 STX8 STXBP5 SULF1 SULT1E1 SUMO3 SUPT16H SUPT3H SUZ12P1 SVEP1 SYN1 SYNCRIP SYNGAP1
SYPL1 SYPL2 SYT9 TACC3 TAF3 TAF4 TAF5L TAF6 TAFA2 TANGO6 TARBP1 TBC1D14 TBC1D8 TBC1D9B TBCE TBCK TBL1XR1 TBX2 TBX20 TBX6 TCP11L1 TEFM TEKT4P2 TENT4A TENT5D
TERF1 TFAP2A TFAP2E TGFBI TGFBR2 TGIF1 TGOLN2 THAP10 THAP12 THAP3 THAP4 THAP6 THAP7 THAP7-AS1 THAP8 THBD THBS2 THEM4 THOC3 TICAM1 TIMM13 TIMM17B TIMM22 TIMM29 TIMM8A
TIMM9 TLCD4-RWDD3 TLE2 TLR3 TLX1 TM2D1 TM9SF2 TMC5 TMCC2 TMCC3 TMEFF1 TMEM106A TMEM115 TMEM123 TMEM131 TMEM138 TMEM17 TMEM170A TMEM181 TMEM185B TMEM192 TMEM196 TMEM201 TMEM205 TMEM221
TMEM234 TMEM253 TMEM35B TMEM53 TMEM62 TMEM63A TMEM64 TMEM86A TMEM91 TMEM98 TMPRSS11E TMTC2 TNFAIP3 TNFRSF10B TNFSF13 TNIK TNRC6A TNRC6B TNS4 TOB1 TOB2P1 TOE1 TOMM5 TONSL TOR4A
TP53BP1 TP53INP1 TPD52 TPX2 TRAF3 TRAF3IP2 TRAF3IP2-AS1 TRAF5 TRAF7 TRAFD1 TRANK1 TRAPPC4 TRAPPC6A TRAPPC8 TRIB3 TRIM17 TRIM2 TRIM28 TRIM47 TRIM65 TRIM67 TRMU TRPA1 TRPC1 TRPM4
TSGA10 TSPYL2 TSSK3 TSTD2 TTBK2 TTC22 TTC23L TTC31 TTC32 TTF2 TTLL11 TTLL13 TUBB6 TUBGCP2 TVP23B TVP23C TVP23C-CDRT4 TWIST1 TXLNA TXNDC17 TXNL4B TYW1 TYW1B TYW5 UAP1L1
UBA7 UBAC2 UBE2A UBE2B UBE2E1 UBE2H UBE2I UBE2S UBE2V2 UBE3C UBLCP1 UBN1 UBN2 UBOX5 UBR1 UBR5 UBTF UBXN2B UFC1 UGT8 ULK1 UNC45A UNG UNK UPF2
UQCC1 UQCRH URGCP-MRPS24 USF3 USP34 UTS2B VASN VASP VAT1 VAT1L VDAC1 VGLL1 VMA22 VPS36 VPS37C VPS45 VPS4A VSTM5 VWCE WASH2P WASHC2A WASHC2EP WBP1 WBP4 WDR11
WDR17 WDR33 WDR70 WDR82 WDR83OS WIPF1 WNT10B WSCD2 WWC2 WWC2-AS2 WWC3 WWTR1-AS1 XK XYLB YAE1 YAP1 YBEY YBX1 YIPF6 YJU2 YME1L1 YPEL2 YTHDF2 YWHAH-AS1 YWHAQ
YY1AP1 ZBBX ZBED2 ZBED3 ZBTB20 ZBTB37 ZBTB44 ZBTB7C ZC3HAV1L ZCCHC14 ZCWPW1 ZDHHC14 ZFAND1 ZFAND3 ZFP1 ZFP36L1 ZFP41 ZFR ZFTRAF1 ZFX ZFYVE9 ZHX2 ZKSCAN8 ZMAT1 ZMYND11
ZMYND12 ZNF101 ZNF107 ZNF12 ZNF133 ZNF140 ZNF148 ZNF155 ZNF16 ZNF165 ZNF2 ZNF200 ZNF225 ZNF234 ZNF239 ZNF25 ZNF263 ZNF264 ZNF283 ZNF284 ZNF286A ZNF286B ZNF300P1 ZNF318 ZNF319
ZNF335 ZNF33B ZNF354B ZNF382 ZNF391 ZNF414 ZNF417 ZNF428 ZNF432 ZNF44 ZNF440 ZNF442 ZNF446 ZNF462 ZNF471 ZNF473 ZNF491 ZNF493 ZNF503 ZNF518A ZNF518B ZNF57 ZNF572 ZNF574 ZNF575
ZNF587 ZNF625 ZNF625-ZNF20 ZNF628 ZNF629 ZNF641 ZNF655 ZNF658 ZNF682 ZNF689 ZNF697 ZNF702P ZNF711 ZNF717 ZNF718 ZNF740 ZNF747 ZNF763 ZNF771 ZNF773 ZNF775 ZNF777 ZNF781 ZNF782 ZNF783
ZNF784 ZNF789 ZNF815P ZNF84 ZNF843 ZNF844 ZNF862 ZNRF2 ZNRF2P1 ZNRF2P2 ZRANB3 ZSCAN12P1 ZSCAN9 ZSWIM2 ZSWIM4 ZXDA ZXDB ZYG11A
